Organism: Homo sapiens
Source: DoRothEA, low-confidence levels D and E
Confidence scale: A (highest, curated) to E (lowest, predicted from motifs or co-expression)

Confidence E, positive mode of regulation (384):
POT1, CRYZL1, GLMN, ZC2HC1A, ACBD4, LRCH3, CFAP44, ANKRD6, FAM47E, ANKRD39, ATXN3, PRDM5, CEP290, ZGRF1, TTC14, MMS22L, ANKRD16, UPF3A, BAZ2B, CEP126, TDRD3, CPLANE1, KPNA5, CATSPERT, PYROXD2,
ANKRD29, CBFA2T2, MTA3, FANCL, MKNK1, ZNF251, PJVK, PAPLN, ZNF780B, ALG10B, INTU, PRIMPOL, RBFOX2, IFT81, ANKRD23, CRMP1, OSGEPL1, ABCA10, NPHP1, S100PBP, GK5, ZRANB2, PHC1, MRE11, LYRM9,
CAMK2G, ADAM22, MNS1, CARF, BBOF1, TCTN2, CDIN1, SLC6A1, LPXN, CCDC150, TMEM185A, NUBPL, ZNF521, PPOX, CCDC148, SPATA7, ZNF273, AHSA2P, IFT20, ZFP2, ZNF418, BTN3A1, TET2, AGK, IQCC,
SETD4, GLT8D2, ANAPC4, ANKRD36C, LMLN, NUP43, ZNF141, EEF1AKMT2, RFX3, CCDC180, PCYOX1L, DHX35, SLC38A6, TTC3, TVP23C, ODF2L, ARHGEF6, XPA, ARHGAP19, EFCAB11, AP4B1, ZBED11, LRRC37A3, PNISR, GATAD1,
GRPEL1, ZNF248, KLHL3, MAP3K12, METTL3, EZH1, UBA7, SNHG28, ANKRD36B, ZNF665, FBXO3, PFN4, CYB5R5, SPATA6, DZIP3, NEMP1, VPS45, INTS6L, ADAM32, POU6F1, CHIC1, CCDC191, KLF8, TMEM67, ZNF662,
ESR1, HMGN3, SMARCA2, DBF4B, FAM149B1, CATSPERE, GSTM5, TSPOAP1, ZFP90, GARNL3, PLCD4, DMTF1, TIA1, METAP1D, ZNF25, PCNX2, ZC3H12B, ZNF84, BBS2, ERCC3, ZFP28, TTC17, ZNF528, CNTLN, ACOX2,
CEP57L1, ENTPD1, ZMYM4, KLHDC1, BBS4, PFDN2, AADAT, SPEF2, ZNF793, ATG101, CEP131, FANCM, FBXO24, PARP2, AKT2, FAM90A1, RABL2A, TAS2R14, PLEKHA5, CCER2, PTCH2, CLASP2, PPIL3, TRIM45, FREM1,
ITGA2B, GSTA4, ZFP14, CYP4V2, NIPSNAP3B, HECTD2, IFI44, ZFP30, SDR9C7, SPAG8, IFT27, MSTN, BCLAF3, CCDC14, MTBP, TTLL3, BCO2, CAPRIN2, KIF3A, ARHGAP33, TRDMT1, ARL10, HLTF, CNIH3, VDAC1,
N4BP2L2, OPHN1, CEP72, KATNAL2, GPALPP1, ACVR2A, BPTF, PRMT7, PIGG, CTPS2, NINL, TTC21B, ZNF618, TRAIP, LRIG2, SLC2A11, RFXAP, OGG1, TCTN1, TBX19, AMOT, TRPC1, RTTN, CCDC171, SAXO6,
COLQ, MBTD1, ZNF846, PAGR1, ZNF684, ZNF280D, STARD9, FSIP2, MSS51, P2RX7, BIVM, DRC3, ZNF546, ARHGAP12, SLITRK5, NBPF11, PRRT2, LUC7L3, ARHGEF9, ORMDL2, PPM1M, DTX3, DENND1B, IFIT1, NIPAL2,
PPP1R3E, NUDT17, CEP43, RAB9B, TRIM73, RFC5, LRRC7, CCSAP, ATAD5, ZNF90, DBP, CC2D2A, TET1, C8orf44, NR2C1, RRS1, TMOD2, SLC35E3, TRAPPC2, GOLGA8N, LRRC17, DPY19L2, PLEKHG5, CEP128, EFCAB7,
DNAI7, MROH7, C21orf58, SMO, ANKRD36, PMS1, TUB, CAPS2, CCDC39, GABPB2, POLI, GSTM2, CEP78, PLAGL1, ZNF789, SENP7, DDB2, MYCBPAP, GLIPR1L1, ANKAR, RAD18, FAHD2B, KNTC1, ZNF226, DMGDH,
CEP164, POGZ, INPP4A, C2CD5, CCDC146, CEP120, NPHP3, EME1, TRERF1, KLF12, EPB41L2, OXER1, NFKBIB, FAM228B, LRRC34, EFHC1, RCOR3, NICN1, IL11RA, FAM76A, UACA, ZC3H6, ZNF445, EXOSC10, IFFO1,
CCDC15, AMT, CPAP, SENP6, ZNF641, XPNPEP3, COA1, TRAF5, CACNB4, ASIC1, ZMYM3, FBXL2, CLEC2D, POMT1, HYKK, CSRNP3, KIAA1328, TUBG2, DGKE, HNRNPA1L2, ZNF236, ERMARD, FAM227B, TAB1, RUNX1T1,
MGAT4C, RALGPS1, RAB40B, KCNIP2, C1QTNF3, ARF1, NHLRC3, FAM111A, FAM186A, ZNF345, SAXO2, MEIS1, RAD54B, DDX17, FURIN, NAALAD2, SPIN4, MDH1B, ZSCAN26, OSGEP, DDHD2, MLLT10, DMC1, CEP295, OLFML1,
IFT172, ACAP3, PSIP1, EPM2AIP1, SCAI, NUDT6, BTN3A3, CEP44, DMAP1

Transcription factor: ZNF519 (zinc finger protein 519)
